Organism: Homo sapiens
Source: Enrichr library BioPlex 2017
Set type: proteins that physically interact with the named protein or belong to its complex
Resource: http://bioplex.hms.harvard.edu/

Genes (15):
ARMC8, CNOT1, CNOT10, CNOT11, CNOT12, CNOT2, CNOT3, CNOT6, CNOT6L, CNOT7, CNOT8, CNOT9, GID4, GID8, MKLN1

Gene set: MMP7
